BCL2 (Homo sapiens): relations recorded in MSigDB transcription factor motif sets

BCL2 has its expression controlled by FOXO4; GABPB1; GTF3A; HIF1A [PMID 25108166, 29341321, 30448556]; MYCN; NKX2-1; PITX2; POU2F1; PTF1A; SMAD1; SP1; SPI1; TCF3.